Organism: Mus musculus
Source: Enrichr library MGI Mammalian Phenotype 2017
Set type: genes associated with a phenotype

Genes (24):
Fos, Celf1, Akt1, Alkbh1, Pgf, Ptp4a2, Plk2, Llgl2, Mir127, Raf1, Ssr3, Igf2bp1, Rgcc, Utf1, Mest, Rtl1, Meg3, Fbxw8, Grb10, Pon3, Adm, Slc52a3, Igf2, Gjb5

Gene list: MP:0004921 decreased placenta weight
